Organism: Arabidopsis thaliana
Source: Gene Ontology annotations
Aspect: biological process
Evidence codes: IEP expression pattern

Genes annotated directly (1):
- PCAP1 (plasma-membrane associated cation-binding protein 1): involved in, IEP PMID:17264065

GO term: cellular response to magnesium starvation
Any process that results in a change in state or activity of a cell (in terms of movement, secretion, enzyme production, gene expression, etc.) as a result of deprivation of magnesium.
Identifier: GO:0010350
Parent terms: is a cellular response to starvation
